# Acute Megakaryocytic Leukemias

Organism: Homo sapiens
Source: DisGeNET, all sources
Class: Neoplastic Process

Score 0.3 or more (3):
GATA1, JAK3, BIRC5

Score 0.1 to 0.3 (4):
TP53, PTEN, SRF, MRTFA

Score below 0.1, mostly text-mined (151):
RUNX1, RBM15, ACTB, IL3, JAK2, MAL, GLIS2, CBFA2T3, FANCB, KMT2A, CSF2, ERG, CXCL9, MPO, NUP98, CMPK1, AKT1, APCS, CBS, CD38, CCR7, CSF1R, DYRK1A, EPO, ETV6,
MECOM, EVPL, GP1BA, IL6, IL11, ITGA2B, SH2D1A, NRAS, PF4, PML, PTPN4, KDM5A, AURKA, THPO, MLLT10, PICALM, TRIB1, IGHV1-12, MIR100HG, LOC102724560, ABL1, AHR, ALB, ANGPT1, ANK1,
ANPEP, APOC1, APOC2, ATM, CALM1, CALM2, CALM3, RUNX1T1, CD8A, CD36, CDA, CRP, CCN2, DECR1, EPOR, ETS2, F2, F3, BPTF, FGFR1, FOXO1, FOXO3, FLT3, G6PD, GAPDH,
GLI1, HBG1, HBG2, MNX1, HOXC5, TNC, RBPJ, IL1A, IL1B, IL2, IL6R, ITGAL, ITGAM, LOX, MLLT3, MPL, MYCN, MYH11, NCAM1, NME1, NTRK1, TNFRSF11B, PDGFB, PFN1, PFN2,
ABCB1, PPIA, PRB1, PTGIR, RAF1, RAP1A, RNASE3, RPS6KB1, RPS19, SLC25A1, SUMO3, STAT1, STAT3, TEK, TFRC, TGFB1, THBD, TNF, TNS1, VDR, VIPR1, VWF, PAX8, GFI1B, AP3B1,
SPHK1, ABCG2, FXR2, ESPL1, SNAP91, RBM6, ABCC4, DLC1, GNLY, SPEN, ARC, PRAME, CCDC28A, A4GALT, MRTFB, CLPTM1L, SLC35D4, SCIN, MYOCD, TIRAP, GLIS1, GLIS3, MIR99AHG, MIR125B2, MIR486-1,
ZNF587B

UMLS: C0023462
